GO term: 2-methoxy-6-polyprenyl-1,4-benzoquinol methyltransferase activity
Species: Xenopus tropicalis
Database: Gene Ontology annotations
Description: Catalysis of the reaction: a 2-methoxy-6-all-trans-polyprenyl-1,4-benzoquinol + S-adenosyl-L-methionine = a 6-methoxy-3-methyl-2-all-trans-polyprenyl-1,4-benzoquinol + S-adenosyl-L-homocysteine + H+.
Identifier: GO:0008425
Synonyms: 2-polyprenyl-6-methoxy-1,4-benzoquinone methylase activity; 2-polyprenyl-6-methoxy-1,4-benzoquinone methyltransferase activity; coenzyme Q biosynthesis methyltransferase activity; coenzyme Q biosynthetic process methyltransferase activity
Parent terms: is a C-methyltransferase activity
Aspect: molecular function
Evidence codes: IBA biological aspect of ancestor; IEA electronic annotation

Genes annotated directly (1):
- coq5 (coenzyme Q5, methyltransferase): enables, IEA; IBA
